Organism: Homo sapiens
Source: MSigDB 2026.2.Hs, GO cellular component

Members (10):
ADRM1, PSMD7, PSMD3, PSMD14, PSMD8, PSMD6, PSMD11, PSMD13, PSMD12, SEM1

Gene list: GOCC_PROTEASOME_REGULATORY_PARTICLE_LID_SUBCOMPLEX
proteasome regulatory particle, lid subcomplex
Exact source: GO:0008541
